Set: negative regulation of actin nucleation
Species: Homo sapiens
Database: Harmonizome dataset GO Biological Process Annotations 2025
Description: Any process that stops, prevents, or reduces the frequency, rate or extent of actin nucleation, the initial step in the formation of an actin filament in which actin monomers combine to form a new filament. (Gene Ontology, GO_0051126)
Link: http://amigo.geneontology.org/amigo/term/GO:0051126
Set type: biological process
Association: gene-biological process associations from curated gene annotations
Measurement: association by literature curation

Genes (8):
CORO1B, CORO1A, GMFB, DNAI3, GMFG, CTNNA2, ARPIN-AP3S2, PICK1
